Organism: Homo sapiens
Source: ChEA3 tissue library, colon
Content: genes co-expressed with the factor in samples of this tissue

Co-expressed genes (300):
MFNG, SH2D3C, TGFB1, GNAI2, PPP1R18, GIMAP6, FLI1, S1PR1, GIMAP5, HDAC7, GRAP, GIMAP8, MAP3K3, PACS1, PPM1F, IQSEC1, GIMAP4, GIMAP1-GIMAP5, FES, SIPA1, DYSF, MSN, GIMAP7, FLOT2, PREX1,
RAC2, PLEKHO2, RASA3, SIRPA, CMTM3, SCARF1, ZNF467, NFATC1, PRKCH, MAP4K2, CARD8, CASP4, ZYX, GYPC, STK10, RGS19, RGL2, CCM2, RHBDF2, NHSL2, TBKBP1, MSL3, RASAL3, INKA1, SH3TC1,
SEC14L1, ITPRIP, PPM1M, ICAM2, CLEC2B, MOB3A, HCLS1, APOL3, ARAP3, LAPTM5, RIPOR1, DENND4B, GMFG, IFI16, ARHGDIB, INPP5D, GPSM3, NLRP1, SLC2A6, TRPV2, ANKRD13D, RCSD1, LYL1, COTL1, CCND3,
PIK3CD, ARHGEF1, ETS1, RGS14, FMNL3, CALHM2, MMP17, RP11-686D22.3, GRAPL, PHF21A, GRAMD1A, RNF166, SNN, RASSF2, FAM78A, PECAM1, FMNL1, FGR, RIN3, FGD3, DENND5A, APBB1IP, JAK3, R3HDM4, ARRB2,
NAGK, CD37, ARHGAP9, RASGRP2, KCNAB2, STAT5A, ANXA2R, CDC42SE1, PBX2, LRRC8C, WIPF1, GAB3, AGER, GNG11, ARHGAP25, STRADA, PIP4K2A, MYO1G, CYTH4, TNFRSF10C, XKR8, SHKBP1, CSGALNACT1, GATA3, LRRC70,
ARHGAP30, CFP, RBMS1, LIMD2, TRAF3IP3, NCF1B, WWC3, THEMIS2, WBP2, CORO1A, PKN1, ADAMTS10, TBC1D10C, NCF1, NCF1C, ARHGAP45, LYN, ICAM3, CNPY3, KRABD3, PLPPR2, SELL, LSP1, ADORA2A, WAS,
PGS1, S1PR4, BIN2, STARD3, TSPAN14, LTB, PRKD2, YPEL3, NRGN, EVL, RIPOR2, ECSCR, CRTC2, EML3, TBC1D25, CNN2, ADAM8, TAL1, TRIM8, TSPAN32, ORAI1, C11orf21, CSK, EGFL7, SELPLG,
MRTFA, OSCAR, PSTPIP1, FYN, PLCB2, FCMR, NFAM1, PTPRCAP, TMC8, NOD2, ITGAL, GLT1D1, ACAP1, FUT7, TGFBR2, LMO2, SLC44A2, SPI1, VAV1, HVCN1, CYBC1, DEF8, AGAP2, HLA-E, RENBP,
NCF2, LRRC25, ADAMTS7P1, SNCA, HCK, ADGRG3, ABTB1, TRBC2, ARL8A, DUX4L50, TMEM140, CD53, RARA, VSIR, ROPN1L, BST1, ITGAM, PXN, TM6SF1, SAP25, CARD11, ITGB2, PEAR1, PARVG, TMEM71,
DPEP2, LRRC4, NFE2, RHOJ, HK3, ALOX5, KDR, DIPK2B, IFITM2, LYSMD2, MNDA, ARHGAP4, CD48, P2RY8, TMEM109, TNFAIP2, SHFL, MYO1F, LCP1, PTPN6, DGKZ, SRGN, PCYOX1L, TREML2, FCHO1,
CD79B, CARMIL2, CD3E, GLIPR2, AC018755.18, SPHK1, PRR29, LAT2, SASH3, FOLR3, LRRK2, TSC22D4, ELK3, LILRB3, SIGLEC5, ELOVL5, TYK2, STX11, ATP8B2, HRH2, DOK3, FPR1, LINGO3, ARAP1, LRCH4,
RASGRP4, DEF6, DENND3, TRAT1, ALPL, PVRIG, ZNF671, FCN1, FERMT3, CARD6, PTCRA, ARMH1, GIMAP1, CX3CR1, EVI2B, ZDHHC18, TIE1, RHOG, CAVIN2, XPO6, MAPK11, SH2B2, ITGAX, FYB1, OLIG1

Transcription factor: HHEX (hematopoietically expressed homeobox)
